# GOBP_GROWTH_PLATE_CARTILAGE_DEVELOPMENT

Organism: Mus musculus
Source: MSigDB 2026.2.Mm, GO biological process

growth plate cartilage development

Members (29):
Atf2, Carm1, Cer1, Col27a1, Col9a1, Comp, Cst5, Ctdspl2, Dspp, Ext1, Fosl2, Gusb, Ift80, Matn1, Mmp13, Nppc, Npr2, Poc1a, Por, Rara, Rarb, Rarg, Sox9, Stc1, Tgfbr2,
Thbs1, Thbs3, Tlr4, Zmpste24

Exact source: GO:0003417
